Organism: Xenopus laevis
Source: Alliance of Genome Resources disease annotations
Evidence codes: IEA electronic annotation

Associated genes (1):
- sqstm1.L (sequestosome 1 L homeolog): implicated via orthology, IEA based on SQSTM1 (Hsa)

Disease: neurodegeneration with ataxia, dystonia, and gaze palsy, childhood-onset
A neurodegenerative disease that is characterized by onset of gait ataxia, cognitive decline, and gaze palsy in the first or second decades and that has material basis in homozygous mutation in the SQSTM1 gene on chromosome 5q35.
Identifier: DOID:0081364
Synonyms: NADGP
Parent terms: is a neurodegenerative disease
